PMC10323240-develop-150-201071-s1.pdf-0-TFAP2B TFAP2B
Homo sapiens, Enrichr library Rummagene transcription factors

Study: PMC10323240
Set type: gene sets mined from supplementary tables of open-access papers
Resource: https://rummagene.com/

Genes (31):
- RPS19 (ribosomal protein S19)
- CRABP2 (cellular retinoic acid binding protein 2)
- HAPLN1 (hyaluronan and proteoglycan link protein 1)
- NMB (neuromedin B)
- UPP1 (uridine phosphorylase 1)
- DCN (decorin)
- RPS16 (ribosomal protein S16)
- RPS20 (ribosomal protein S20)
- KRT19 (keratin 19)
- NDRG1 (N-myc downstream regulated 1)
- EGLN3 (egl-9 family hypoxia inducible factor 3)
- RPS13 (ribosomal protein S13)
- DDIT4 (DNA damage inducible transcript 4)
- SLC2A14 (solute carrier family 2 member 14)
- KRT8 (keratin 8)
- SLC16A1 (solute carrier family 16 member 1)
- WSB1 (WD repeat and SOCS box containing 1)
- RPL9 (ribosomal protein L9)
- PGK1 (phosphoglycerate kinase 1)
- S100A11 (S100 calcium binding protein A11)
- CXCL14 (C-X-C motif chemokine ligand 14)
- FTH1 (ferritin heavy chain 1)
- DSC2 (desmocollin 2)
- CD24 (CD24 molecule)
- FTL (ferritin light chain)
- SLC2A3 (solute carrier family 2 member 3)
- SELENOP (selenoprotein P)
- SLC2A1 (solute carrier family 2 member 1)
- PPP1R3B (protein phosphatase 1 regulatory subunit 3B)
- ARHGAP29 (Rho GTPase activating protein 29)
- SEMA3A (semaphorin 3A)
